Eulemur macaco: curated Gene Ontology annotations
Source: UniProt-GOA
Evidence codes: ISS sequence or structural similarity

DNA nucleotidylexotransferase activity (molecular function, GO:0003912)
- DNTT (DNA nucleotidylexotransferase): enables, ISS

cytochrome-c oxidase activity (molecular function, GO:0004129)
- MT-CO2 (Cytochrome c oxidase subunit 2): enables, ISS; contributes to, ISS

DNA metabolic process (biological process, GO:0006259)
- DNTT: involved in, ISS

mitochondrial inner membrane (cellular component, GO:0005743)
- MT-CO2: located in, ISS

nucleus (cellular component, GO:0005634)
- DNTT: located in, ISS

respiratory chain complex IV (cellular component, GO:0045277)
- MT-CO2: part of, ISS
